Organism: Homo sapiens
Source: Harmonizome dataset HMDB Metabolites of Enzymes
Set type: metabolite
Association: protein-metabolite associations by manual literature curation
Measurement: association by literature curation

Genes (34):
- APOA1 (apolipoprotein A1)
- APOA4 (apolipoprotein A4)
- APOA5 (apolipoprotein A5)
- APOB (apolipoprotein B)
- APOC3 (apolipoprotein C3)
- APOE (apolipoprotein E)
- CD36 (CD36 molecule (CD36 blood group))
- CEL (carboxyl ester lipase)
- CES1 (carboxylesterase 1)
- CETP (cholesteryl ester transfer protein)
- CPT1A (carnitine palmitoyltransferase 1A)
- CPT1B (carnitine palmitoyltransferase 1B)
- CPT2 (carnitine palmitoyltransferase 2)
- DGAT1 (diacylglycerol O-acyltransferase 1)
- DGAT2 (diacylglycerol O-acyltransferase 2)
- LIPA (lipase A, lysosomal acid type)
- LIPC (lipase C, hepatic type)
- LIPE (lipase E, hormone sensitive type)
- LIPF (lipase F, gastric type)
- LIPG (lipase G, endothelial type)
- LPL (lipoprotein lipase)
- MGLL (monoglyceride lipase)
- MOGAT1 (monoacylglycerol O-acyltransferase 1)
- MOGAT2 (monoacylglycerol O-acyltransferase 2)
- MOGAT3 (monoacylglycerol O-acyltransferase 3)
- MTTP (microsomal triglyceride transfer protein)
- P4HB (prolyl 4-hydroxylase subunit beta)
- PLB1 (phospholipase B1)
- PNLIP (pancreatic lipase)
- PNLIPRP1 (pancreatic lipase related protein 1)
- PNLIPRP2 (pancreatic lipase related protein 2 (gene/pseudogene))
- PNPLA3 (patatin like domain 3, 1-acylglycerol-3-phosphate O-acyltransferase)
- PNPLA4 (patatin like domain 4, phospholipase and triacylglycerol lipase)
- SLC27A1 (solute carrier family 27 member 1)

Gene set: TG(18:1(9Z)/22:4(7Z,10Z,13Z,16Z)/22:6(4Z,7Z,10Z,13Z,16Z,19Z))
Link: http://www.hmdb.ca/metabolites/HMDB50139
